Organism: Homo sapiens
Source: Enrichr library Rummagene signatures
Set type: gene sets mined from supplementary tables of open-access papers
Resource: https://rummagene.com/

Labelled down (10):
- NFYC (nuclear transcription factor Y subunit gamma)
- NOS1 (nitric oxide synthase 1)
- POLR2H (RNA polymerase II, I and III subunit H)
- RBPJ (recombination signal binding protein for immunoglobulin kappa J region)
- SPRED2 (sprouty related EVH1 domain containing 2)
- SUPT5H (SPT5 homolog, DSIF elongation factor subunit)
- TRIM8 (tripartite motif containing 8)
- VTN (vitronectin)
- ZNF205 (zinc finger protein 205)
- ZNF664 (zinc finger protein 664)

Gene set: PMC6547541-13059 2019 1713 MOESM2 ESM.xlsx-PageRank DN-Unnamed 103
Study: PMC6547541
